Organism: Homo sapiens
Source: miEAA, miRPathDB GO Biological process mature

microRNAs (1):
- hsa-miR-1260b

microRNA set: negative regulation of matrix metallopeptidase secretion
